# mesoderm development

Organism: Homo sapiens
Source: miEAA, miRPathDB GO Biological process mature

microRNAs (24):
- hsa-miR-125a-5p
- hsa-miR-486-3p
- hsa-miR-200a-3p
- hsa-miR-196b-5p
- hsa-miR-203a-3p
- hsa-miR-624-3p
- hsa-miR-101-3p
- hsa-miR-205-5p
- hsa-miR-4746-5p
- hsa-miR-199a-5p
- hsa-miR-2277-5p
- hsa-miR-186-5p
- hsa-miR-107
- hsa-miR-200c-3p
- hsa-let-7c-3p
- hsa-miR-199a-3p
- hsa-miR-219a-5p
- hsa-miR-206
- hsa-miR-145-5p
- hsa-miR-1471
- hsa-miR-204-5p
- hsa-miR-125b-5p
- hsa-miR-128-1-5p
- hsa-miR-29a-3p
